Disease: leukoencephalopathy with vanishing white matter 1
Species: Danio rerio
Database: Alliance of Genome Resources disease annotations
Description: A leukoencephalopathy with vanishing white matter that has material basis in homozygous or compound heterozygous mutation in the EIF2B1 gene on chromosome 12q24.
Identifier: DOID:0070374
Synonyms: EIF2B1-RELATED CONDITION; VWM1
Parent terms: is a leukoencephalopathy with vanishing white matter
Evidence codes: IEA electronic annotation

Associated genes (1):
- eif2b1 (eukaryotic translation initiation factor 2B subunit alpha): implicated via orthology, IEA based on EIF2B1 (Hsa)
